Organism: Gallus gallus
Source: Gene Ontology annotations
Aspect: molecular function
Evidence codes: IEA electronic annotation

Genes annotated directly (1):
- ZMYND8 (zinc finger MYND-type containing 8): enables, IEA

GO term: histone H3K4me1 reader activity
A histone reader that recognizes a histone H3 monomethylated at lysine 4.
Identifier: GO:0140109
Parent terms: is a histone H3 reader activity
